microRNA set: GO0006957 complement activation alternative pathway
Species: Homo sapiens
Database: miEAA, miRWalk GO mature

microRNAs (7):
- hsa-miR-10a-5p
- hsa-miR-146a-5p
- hsa-miR-181a-5p
- hsa-miR-193b-3p
- hsa-miR-26b-5p
- hsa-miR-335-5p
- hsa-miR-98-5p
